# CGGCUGC

Organism: Mus musculus
Source: miEAA, miRBase Seed family mature

microRNAs (1):
mmu-miR-7672-3p
